BORCS8-MEF2B (BORCS8-MEF2B readthrough)
Homo sapiens, ChEA3 tissue library, osteoblast

Content: genes co-expressed with the factor in samples of this tissue

Co-expressed genes (300):
PPP5C, RBM42, MAP3K11, HDAC1, TLE5, H1-10, ZFYVE19, DDX23, FCMR, GIPC1, AAMP, AP1M1, SPINDOC, TRAF2, PEX14, TMEM222, ETNK2, NOB1, SF3A2, RPUSD1, SIPA1, RANGAP1, SLC25A28, ABT1, DMAC2,
SHKBP1, RANBP3, CIAO3, TRAPPC1, POLR2E, PRPF31, TARS2, NDUFV1, RPL8, CCND3, GTPBP6, GNB2, UNC45A, ZNF414, SH3BP1, CMPK2, TREX1, NOC4L, DCAF15, AGPAT2, TELO2, OAZ1, PUF60, KCTD17, SZRD1,
INO80E, SHISA5, RABL6, STXBP2, STUB1, RAB5C, OTUB1, TRIM14, NAT14, UQCRC1, IRF7, ACD, PCBP1, U2AF2, SAP30BP, TARBP2, HSPBP1, CXXC1, UBE2J2, TNIP1, PLEK2, RALY, TRAF7, TRIM21, MED16,
KLF16, UBOX5, PRKD2, TUFM, ORAI1, SLC25A1, GPATCH3, PROB1, GPS1, MRPS34, ILRUN, SART1, CPTP, ANKRD33, RPL13, DDX39A, SUGP1, MRPS2, COPS6, RPL3, CTB-50L17.10, XRCC1, HSF1, EIF4A3, RTL8A,
PMEL, S100A6, ADAT3, ZNF787, CYP2S1, LY6E, GPN2, WDR18, PLSCR1, USP18, CCDC137, COASY, APH1A, ADRM1, SP110, FLOT1, TMEM39B, IFIT3, GSTP1, RPL28, TMEM203, MX1, PRMT1, GNB1L, NFKBIE,
THAP3, RCC1, KIFC3, MRPL4, GTF2H4, GTPBP1, TAF6L, KCNAB3, UBALD1, ATP5F1D, NUDC, CDC34, PLCXD1, GPR4, SHF, HES7, NSUN5, ETV4, REXO4, PPP4C, EPN1, H1-0, IL4I1, RBM38, UBE2I,
IFRD2, PTOV1, CD82, MTG2, TRIM26, NUBP2, GRK6, KATNB1, SLC39A3, CITED4, EEFSEC, BAX, IFIT2, UQCRFS1P1, MAP2K7, ZNF296, DENND2A, PAF1, CNPY3, PAK4, CLPP, PMPCA, TBL3, CLDN5, DNAJA3,
MTCH1, CDT1, NELFB, RPL18, ST3GAL4, GPKOW, HMGA1, DHPS, GTF3C5, RPL7A, EEF1G, PRR19, TIMM50, ATP6V0C, CPXM1, ZDHHC12, MYG1, MFSD2B, IFIT1, OTOF, MRPL38, TUBG1, ARID5A, TMEM53, AUP1,
E2F4, NECAB3, IL11, JMJD7, CD2BP2, SMARCB1, CSK, VPS28, OAS1, YJU2, RP11-234B24.6, CUEDC2, PRPF6, C19orf47, POLD1, RMND5B, H2AX, PSMC5, TOE1, DRG2, C1orf35, PPIF, NLE1, SSU72, SPOUT1,
PTMS, PRPF19, PLTP, RNF114, CHMP1A, EIF4BP7, GMPR, FO538757.1, RPS6KB2, HDGF, SLC25A6, RAD23A, RAB34, UBE2M, CNP, UROD, DNM1, MRPL10, TRMT61A, IL22RA1, UCK1, PRDX2, PRELID1, PGAM5, RSAD2,
ALYREF, CSF3, GALK1, NCAPH2, HERC6, MCM7, XAB2, MED25, GRB7, GTF2F1, ARMC7, MCRS1, MRPL2, NUP85, UBE2SP1, MLST8, CDCA4, GINS4, NRGN, USP43, ARRB2, THOP1, RRP1, PHB2, IFITM1,
ELP6, BTBD6, ADISSP, SHARPIN, AKR1B1, KB-1396H2.2, C12orf43, CIZ1, FIZ1, MAEA, POU2F2, UCKL1, KXD1, NSFL1C, ZYG11A, FARSA, RPS16, EIF3G, HAUS5, FASTKD4, ACY1, INTS11, MVB12A, SSNA1, CDK4
